Organism: Homo sapiens
Source: Enrichr library Rare Diseases GeneRIF ARCHS4 Predictions
Set type: genes associated with a disease
Resource: https://www.ncbi.nlm.nih.gov/gene/about-generif

Genes (200):
RAI1, PHF2, ARFGEF2, HECTD4, GATAD2A, ZNF840P, SPTAN1, POLR2A, MACF1, DHX38, DNMT1, ASXL1, TUBB8P4, MTOR, ADAR, STRN4, BRPF3, ZNF592, GNB1, MPRIP, BMP15, MED25, ZAR1, CNOT3, PACS1,
CHERP, MAML1, CCAR2, GCN1, BAG6, USP7, ULK1, TUBB8B, PADI6, CLUH, SRRM2, ZAR1L, SKI, NLRP13, ZP4, PROSER1, PCNX3, TRIM28, DIP2B, ARHGAP35, IGF2R, TCF20, BLTP2, ACIN1, EEF2,
UPF1, NUP153, MCM3AP, PPP6R1, HIRA, KHSRP, CDC42BPB, ILRUN, FAM168B, CMTR1, BOD1, RAP1GAP2, SETD1B, GTF3C1, ZP2, AMBRA1, KDM1B, KPNA7, DCAF15, USP24, TATDN2, PABPN1L, TET3, NUMA1, SCAF1,
CPSF7, RP11-958N24.1, RNF169, GDF9, KDM2A, REXO1, NLRP4, EIF4G1, ATXN1L, AKT1, POM121, IQSEC1, TUBBP5, PBX2, UBR4, ZDHHC5, PRPF19, NEURL4, DYNC1H1, PPRC1, SETD1A, TRRAP, SREBF2, NLRP11, TUBB8,
HCFC1, PRRC2A, NCOR2, FBRS, ZP3, PTPN23, CNOT1, RALGAPB, CHD3, SEC16A, TASOR2, ACVR1B, LARP1, KDM5C, CIC, HNRNPUL1, ERF, TRIP12, PRRC2B, ZCCHC14, INCENP, CABIN1, SF1, MOGS, SBF1,
C11orf40, SP1, TGOLN2, RPTOR, ANAPC2, MINK1, ZC3H7B, CARM1, KMT2B, GEMIN5, SRCAP, EP400, WDFY3, RAD23B, KDM3B, ARHGEF11, CSNK1G2, AFF4, MTMR3, TBC1D9B, TENT4A, HTT, LMTK2, PPP3R1, HNRNPL,
RERE, DIDO1, AP3D1, GBF1, HDLBP, CREBBP, TRAPPC10, DDX17, DLST, ATXN2L, SIN3A, SENP3, PRR12, PRPF8, OSBP, EP300, SEPTIN9, KLF13, ATG2A, NLRP9, GAK, IPO8, DNM2, NUP98, TUBB8P7,
MGRN1, ATXN7L3, WNK1, ASTL, SMG5, SUPT6H, NOP9, HUWE1, UBTF, MARK2, BAZ2A, XAB2, FAM120A, BRD1, INTS1, MED13, U2AF2, MED13L, PACSIN2, PLCG1, CTDSP2, NACC1, PHRF1, TUBB7P, TAOK2

Gene set: Beckwith-Wiedemann syndrome
